# negative regulation of receptor signaling pathway via JAK-STAT

Organism: Sus scrofa
Source: Gene Ontology annotations
Aspect: biological process
Evidence codes: IBA biological aspect of ancestor; IEA electronic annotation

Any process that stops, prevents, or reduces the frequency, rate or extent of a receptor signaling pathway via JAK-STAT.

Genes annotated directly (1):
- PIAS1 (protein inhibitor of activated STAT 1): involved in, IBA; IEA

Genes annotated directly: involved in, IEA (6):
- ADIPOR1 (adiponectin receptor 1)
- BCL3 (BCL3 transcription coactivator)
- LEPROT (leptin receptor overlapping transcript)
- NF2 (NF2, moesin-ezrin-radixin like (MERLIN) tumor suppressor)
- PTPRC (protein tyrosine phosphatase receptor type C)
- SH2B3 (SH2B adaptor protein 3)

Genes annotated directly: involved in, IBA (5):
- SOCS2 (suppressor of cytokine signaling 2)
- PIAS3 (protein inhibitor of activated STAT 3)
- PIAS2 (protein inhibitor of activated STAT 2)
- PTPN2 (protein tyrosine phosphatase non-receptor type 2)
- PIAS4 (protein inhibitor of activated STAT 4)

Identifier: GO:0046426
Synonyms: down regulation of JAK-STAT cascade; down-regulation of JAK-STAT cascade; downregulation of JAK-STAT cascade
Parent terms: is a regulation of receptor signaling pathway via JAK-STAT; is a negative regulation of receptor signaling pathway via STAT
Regulates: negatively regulates cell surface receptor signaling pathway via JAK-STAT
